Organism: Danio rerio
Source: ZFIN single-gene phenotypes, by affected structure or process
Aspect: zebrafish anatomy
Further genes annotated only to more specific terms: 327

Genes whose perturbation gives this phenotype (3):
- plxna1b (plexin A1b): (protruding out of regenerating fin) zf106Tg + MO3-plxna1b ZDB-PUB-160728-27; (protruding out of regenerating fin) zf106Tg + MO2-plxna1b ZDB-PUB-160728-27
- llgl2: (increased amount) llgl2<to6/to6> ZDB-PUB-091120-51; (lamellipodium increased amount) llgl2<to6/to6>; zf166Tg ZDB-PUB-091120-51
- spint1a (serine peptidase inhibitor, Kunitz type 1 a): (protruding out of epidermal superficial stratum) cy22Tg + MO1-spint1a ZDB-PUB-180106-2; (protruding out of epidermal superficial stratum) spint1a<hi2217Tg/hi2217Tg>; cy22Tg ZDB-PUB-180106-2; (protruding out of epidermal superficial stratum) cy34Tg + MO1-spint1a ZDB-PUB-180106-2

Phenotype: epithelial cell
A cell that is usually found in a two-dimensional sheet with a free surface.
Identifier: ZFA:0009034
Synonyms: epithelial cells
Parent terms: is a cell; part of epithelium
Child terms with annotated genes: ionocyte (28); notochord outer sheath cell (13); columnar/cuboidal epithelial cell (58); squamous epithelial cell (83); epithelial cell of pancreas (2); hepatocyte (69); podocyte (69); duct epithelial cell (13); endo-epithelial cell (19)
